FSTL5 (Homo sapiens): relations recorded in MSigDB transcription factor motif sets

FSTL5 has its expression controlled by AR; CREB1; E4F1; EGR1; EGR2; EGR3; FOXN1; FOXO4; LEF1; MAZ; MYB; NR3C1; PAX6; PGR; POU2F1; SP1.